# Angiosarcoma of the scalp

Organism: Homo sapiens
Source: Enrichr library Rare Diseases AutoRIF ARCHS4 Predictions
Set type: genes associated with a disease
Resource: https://amp.pharm.mssm.edu/geneshot/

Genes (200):
STXBP2, CORO1B, SIGLEC1, ANXA11, MOGAT2, SNX9, RAB20, SBNO2, SEC61A1, MOGS, GRN, MGAT4B, HLA-DRB1, TNIP1, STAB1, IL13RA1, PLXND1, ACADVL, LGALS9, PLEKHO2, PXDC1, PLEKHM2, RELB, SELENOP, SRC,
SLC46A3, CSF1R, NFKB2, C1QC, RPS6KA1, PRKCD, ARHGEF11, GNS, PACSIN2, GNB2, ABCD1, EHBP1L1, FOSL2, NUCB1, TMEM259, SLC15A3, CANT1, PHRF1, TGFBR2, GRINA, CCDC71, ADAMDEC1, LRP10, KLF13, MINK1,
HEXB, CREG1, RIPK1, PNPLA6, ESRRA, EHD1, SQOR, GPA33, METRNL, CEBPB, ARHGEF2, MAN2B1, SECTM1, TCIRG1, CHPF2, TAOK2, ANPEP, CLCN7, SCAMP2, ZNF710, SURF4, NBL1, GAA, SPSB1, TGOLN2,
INF2, DNM2, PARP4, CD81, VASP, TMEM127, ENG, EML3, MMP14, GUCY2C, AP1B1, RXRA, GSN, BCL3, MYO9B, CTDSP1, EMILIN2, CTSA, CES2, ERAP1, CD93, TLN1, CHMP4B, MYH9, ARHGAP31,
TNFRSF1A, CCL15-CCL14, RAB5C, TEP1, SUN2, ACVRL1, ANAPC2, CAPNS1, SH3TC1, TNFRSF14, TFE3, MSN, FCGRT, EPAS1, TPCN1, UPF1, SIRPA, GAK, EFHD2, OGDH, GNA11, PPP1R12C, CTSB, ARHGEF18, CDHR5,
RAPGEF1, TYMP, ARAP1, SH3BP1, PSAP, MAP3K11, NAGLU, SLC36A1, TOM1, MVP, USF2, SUPT6H, OGFR, EHD4, FLVCR2, PECAM1, TICAM1, MYO1D, KCNQ1, ACSL5, CTSZ, ZYX, CYFIP1, GASK1B, FLII,
SZRD1, TPP1, TRIM25, RAB35, WDR1, SDF4, LASP1, PPP1R18, KHNYN, KIAA2013, LAPTM5, ELF4, ACP2, TGFB1, GRAMD4, HLA-A, CD14, TRAPPC10, PLCB3, MAPKAPK2, AP5Z1, FBRS, CTSD, NDST1, H6PD,
C1QA, IFNGR2, TNS3, ISY1-RAB43, CAPZB, GNAI2, LRP1, APH1A, SLC38A10, SLCO2B1, TNFRSF1B, REXO1, WDR81, FURIN, PLXNB2, PIM3, TMBIM1, SEPTIN9, ZDHHC5, MGAT1, LAMP1, SLC12A7, TBC1D2B, UNC93B1, STAT6
